GO term: positive regulation of single strand break repair
Species: Homo sapiens
Database: Gene Ontology annotations
Description: Any process that activates or increases the frequency, rate or extent of single strand break repair.
Identifier: GO:1903518
Synonyms: up regulation of single strand break repair; up-regulation of single strand break repair; upregulation of single strand break repair
Parent terms: is a positive regulation of DNA repair; is a regulation of single strand break repair
Regulates: positively regulates single strand break repair
Aspect: biological process
Evidence codes: IMP mutant phenotype

Genes annotated directly (1):
- WHR1 (winged helix repair factor 1): involved in, IMP PMID:38252411
